# vasculogenesis involved in coronary vascular morphogenesis

Organism: Homo sapiens
Source: miEAA, miRPathDB GO Biological process mature

microRNAs (7):
hsa-miR-101-3p, hsa-miR-1277-3p, hsa-miR-144-3p, hsa-miR-181a-5p, hsa-miR-27b-3p, hsa-miR-424-5p, hsa-miR-497-5p
